GO term: actin filament polymerization
Species: Candidozyma auris
Database: Gene Ontology annotations
Description: Assembly of actin filaments by the addition of actin monomers to a filament.
Identifier: GO:0030041
Synonyms: actin polymerization
Parent terms: is a actin polymerization or depolymerization; is a protein polymerization
Aspect: biological process
Evidence codes: IEA electronic annotation

Genes annotated directly: acts upstream of or within, IEA (6):
B9J08_000587 B9J08_001137 B9J08_001823 B9J08_003478 B9J08_004138 CJI97_003552
